Organism: Homo sapiens
Source: Harmonizome dataset HMDB Metabolites of Enzymes
Set type: metabolite
Association: protein-metabolite associations by manual literature curation
Measurement: association by literature curation

Genes (34):
CD36, PNLIPRP2, LPL, APOB, APOE, P4HB, PNLIPRP1, CPT1B, MOGAT1, MOGAT3, CETP, DGAT1, PNPLA3, LIPG, SLC27A1, PNPLA4, CPT2, LIPF, CES1, PNLIP, APOA1, LIPE, MOGAT2, APOC3, CPT1A,
LIPC, LIPA, MTTP, DGAT2, APOA4, MGLL, APOA5, CEL, PLB1

Gene set: TG(24:1(15Z)/20:5(5Z,8Z,11Z,14Z,17Z)/20:5(5Z,8Z,11Z,14Z,17Z))
Link: http://www.hmdb.ca/metabolites/HMDB52345
